Organism: Mus musculus
Source: TransmiR v3, ChIP-seq

Level 1: binding at a predicted promoter (80):
- mmu-mir-101c
- mmu-mir-12180
- mmu-mir-12191
- mmu-mir-12196
- mmu-mir-12197
- mmu-mir-12206
- mmu-mir-1231
- mmu-mir-138-2
- mmu-mir-1903
- mmu-mir-1907
- mmu-mir-1941
- mmu-mir-1945
- mmu-mir-1956
- mmu-mir-21c
- mmu-mir-23a
- mmu-mir-24-2
- mmu-mir-26b
- mmu-mir-27a
- mmu-mir-28a
- mmu-mir-3073b
- mmu-mir-3082
- mmu-mir-3088
- mmu-mir-30c-1
- mmu-mir-30e
- mmu-mir-3100
- mmu-mir-338
- mmu-mir-34a
- mmu-mir-3968
- mmu-mir-497b
- mmu-mir-5100
- mmu-mir-5103
- mmu-mir-5129
- mmu-mir-5135
- mmu-mir-5623
- mmu-mir-5627
- mmu-mir-6236
- mmu-mir-6347
- mmu-mir-6349
- mmu-mir-6353
- mmu-mir-6374
- mmu-mir-6392
- mmu-mir-6415
- mmu-mir-6546
- mmu-mir-6896
- mmu-mir-6899
- mmu-mir-6901
- mmu-mir-6914
- mmu-mir-6915
- mmu-mir-6926
- mmu-mir-6951
- mmu-mir-6973a
- mmu-mir-6974
- mmu-mir-6995
- mmu-mir-6996
- mmu-mir-6999
- mmu-mir-700
- mmu-mir-7004
- mmu-mir-7011
- mmu-mir-7012
- mmu-mir-7023
- mmu-mir-7031
- mmu-mir-7047
- mmu-mir-7050
- mmu-mir-7059
- mmu-mir-7065
- mmu-mir-7084
- mmu-mir-7085
- mmu-mir-7087
- mmu-mir-7118
- mmu-mir-7119
- mmu-mir-760
- mmu-mir-7650
- mmu-mir-7658
- mmu-mir-7666
- mmu-mir-7671
- mmu-mir-8091
- mmu-mir-8105
- mmu-mir-8119
- mmu-mir-8120
- mmu-mir-874

Level 2: binding at a promoter supported by high-throughput data (80):
mmu-mir-7019, mmu-mir-8112, mmu-mir-6978, mmu-mir-7057, mmu-mir-3112, mmu-mir-7663, mmu-mir-5619, mmu-mir-6931, mmu-mir-7026, mmu-mir-8092, mmu-mir-7028, mmu-mir-3092, mmu-mir-7075, mmu-mir-7670, mmu-mir-207, mmu-mir-1b, mmu-mir-7033, mmu-mir-6964, mmu-mir-6371, mmu-mir-677, mmu-mir-7652, mmu-mir-491, mmu-mir-5114, mmu-mir-664, mmu-mir-2139,
mmu-mir-7655, mmu-mir-3094, mmu-mir-5130, mmu-mir-5122, mmu-mir-146a, mmu-mir-1938, mmu-mir-761, mmu-mir-6922, mmu-mir-7657, mmu-mir-3109, mmu-mir-8108, mmu-mir-7021, mmu-mir-6984, mmu-mir-6928, mmu-mir-3473f, mmu-mir-7054, mmu-mir-6963, mmu-mir-7027, mmu-mir-6972, mmu-mir-7235, mmu-mir-7009, mmu-mir-423, mmu-mir-7002, mmu-mir-719, mmu-mir-6952,
mmu-mir-1955, mmu-mir-6921, mmu-mir-3064, mmu-mir-3473e, mmu-mir-6905, mmu-mir-7212, mmu-mir-6997, mmu-mir-7074, mmu-mir-7a-1, mmu-mir-6967-2, mmu-mir-6930, mmu-mir-15a, mmu-mir-7676-2, mmu-mir-6400, mmu-mir-7669, mmu-mir-6911, mmu-mir-6908, mmu-mir-7675, mmu-mir-1843b, mmu-mir-7068, mmu-mir-3473g, mmu-mir-8107, mmu-mir-16-1, mmu-mir-7015, mmu-mir-7090,
mmu-mir-6961, mmu-mir-1942, mmu-mir-3084-2, mmu-mir-1929, mmu-mir-7042

Transcription factor: Gps2 (G protein pathway suppressor 2)
